Transcription factor: Batf3 (basic leucine zipper transcription factor, ATF-like 3)
Species: Mus musculus
Database: UniBind robust binding sites
Method: ChIP-seq peaks with a well-placed motif match, within 1000 bases of a transcription start site; from most of the collection's experiments

Genes with a site, most supported first (2867):
Xrcc5, Cnih4, Lgals8, ENSMUSG00000114554, Wdfy4, Mir5130, Kctd12, Prss30, Cep120, Gm29946, Erlin1, Fam107b, Atp8b4, ENSMUSG00000087049, Col15a1, Gm40304, Rab43, Gm44204, Gm44659, Gm10160, Fhip1b, Itgax, Arid3b, Ppm1m, Tcea1,
Rgs20, Pcmtd1, Arfgef1, Lactb2, Eloc, D030040B21Rik, Gm29649, Ptp4a1, Dst, Bend6, Cnnm3, Gm37506, ENSMUSG00000092553, Map4k4, Il18rap, Tpp2, Tex30, Ercc5, Wdr75, Nab1, Osgepl1, Ccdc150, Hspd1, Hspe1, Maip1,
Tyw5, Aox1, Orc2, Gm15834, Gm20257, Cflar, Tmem237, ENSMUSG00000097573, Mpp4, Gm37977, Cyp20a1, Raph1, Cd28, Ctla4, Creb1, Kansl1l, Acadl, ENSMUSG00000093843, Rpl37a, Aamp, Pnkd, Gm29358, Ctdsp1, Dnajb2, Ptprn,
Stk11ip, Farsb, Ap1s3, Cul3, ENSMUSG00000102721, Rhbdd1, Agfg1, ENSMUSG00000093782, Gm28884, Gm28100, Ptma, Gm37152, Atg16l1, Gm15375, Cops8, Lrrfip1, Scly, Hdac4, Capn10, Ing5, Pdcd1, Gm28404, ENSMUSG00000100247, Vps4b, Nifk,
Gm37772, Ubxn4, Cxcr4, Pfkfb2, Gm29427, Il24, Rab29, Nucks1, Mdm4, Gm29257, Ppp1r15b, Gm26616, Etnk2, Snrpe, Ppfia4, Adipor1, Klhl12, Gm37935, Syt2, Gm37552, Ddx59, 9230116N13Rik, Gm24086, ENSMUSG00000097448, Gm37101,
Dennd1b, Gm37045, Tpr, Odr4, Niban1, Edem3, Smg7, Gm38009, Rnasel, C230024C17Rik, Gm28512, Ier5, Qsox1, Axdnd1, Gm37648, Soat1, Rabgap1l, Rc3h1, Zbtb37, Gas5, Gm26224, Gm22489, Klhl20, Tnfsf4, Suco,
Prrc2c, Nme7, Blzf1, Mpc2, Dcaf6, Creg1, ENSMUSG00000091393, Gm37982, Atf6, ENSMUSG00000053925, Dusp12, Gm26620, Cfap126, Mpz, Sdhc, Slamf7, Dcaf8, Tagln2, Slamf8, Ifi209, Ifi204, Mndal, Ifi211, Ifi203, Or10aa1,
Akt3, Zbtb18, Gm26801, Gm38169, Gm37033, Sde2, Lbr, Fbxo28, Mia3, Eprs1, ENSMUSG00000097261, Tgfb2, D730003I15Rik, Ppp2r5a, ENSMUSG00000097416, A330023F24Rik, Gm16897, Cnksr3, 4930598N05Rik, Gm31904, Utrn, Plagl1, Aig1, Txlnb, Gm20655,
Ccdc28a, ENSMUSG00000096977, Arfgef3, Gm32926, Perp, Tnfaip3, Gm33056, Il20ra, Gm48189, E030030I06Rik, Akap7, ENSMUSG00000088978, L3mbtl3, Arhgap18, Hint3, ENSMUSG00000046463, Marcks, ENSMUSG00000097742, Fyn, Slc60a2b, ENSMUSG00000097890, Slc60a2a, Gtf3c6, ENSMUSG00000065870, Snord3a,
Mical1, Gm48671, 1700027J07Rik, Qrsl1, Rtn4ip1, Gm35154, Ascc3, ENSMUSG00000112766, Nepn, Man1a, Gm16998, Tbc1d32, Gja1, Gcc2, Ranbp2, Mcu, ENSMUSG00000071280, Dnajb12, Psap, Sgpl1, Tbata, Sar1a, ENSMUSG00000112581, Tysnd1, Supv3l1,
4930507D05Rik, Vps26a, Ddx50, Hnrnph3, Gm32255, Gm32515, ENSMUSG00000112619, Cabcoco1, Prmt2, Pcbp3, Itgb2, Pttg1ip, Trappc10, Hacl2, Ptbp1, E130317F20Rik, Sbno2, Atp5f1d, Cirbp, Gm15124, Gm15123, Oaz1, Timm13, Gadd45b, ENSMUSG00000083808,
Gm16104, Nfic, Gm47073, Txnrd1, Gm38560, Cry1, Hsp90b1, Ttc41, ENSMUSG00000054027, Pmch, Slc17a8, Scyl2, 1500026H17Rik, Bltp3b, Slc25a3, Tmpo, Gm32468, Cep83, Cep83os, Gm48868, Gm33377, Gm33543, Eea1, Btg1, Atp2b1,
ENSMUSG00000088553, Krr1, Tbc1d15, Yeats4, Gm48772, ENSMUSG00000112711, Tmbim4, Xpot, Mettl1, Eef1akmt3, Ddit3, ENSMUSG00000092384, LOC139637967, Mars1, Rdh1, Rdh16f1, Ptges3, Baz2a, Pan2, Rnf41, Myl6b, Erbb3, Tmem198b, Ormdl2, Sarnp,
Sfi1, Gm12735, Morc2a, Tug1, Ap1b1, Gas2l1, Ewsr1, Rhbdd3, Xbp1, Ccdc117, Mrps24, Urgcp, Ube2d-ps, Ddx56, Ppia, Hus1, Gm11998, Plek, Sertad2, Aftph, Gm12053, Gm20456, Usp34, Vrk2, ENSMUSG00000068314,
Gm12092, Rtn4, Sptbn1, Asb3, Erlec1, Chac2, Nprl3, Ubtd2, Lcp2, Dock2, Pank3, Rars1, Ttc1, Adra1b, Havcr2, Irgm1, ENSMUSG00000092894, Mapk9, Mrnip, Sqstm1, Maml1, Canx, Clk4, Msantd5l, Skp1,
Hspa4, Zcchc10, Uqcrq, Rps2-ps4, Fnip1, Slc36a1os, Galnt10, Sh3bp5l, Zfp672, Rnf187, Guk1, Mrpl55, 2610507I01Rik, Zfp867, Flcn, ENSMUSG00000087249, ENSMUSG00000098502, 4930412M03Rik, Gid4, Atpaf2, Dhrs7b, Natd1, Sack1g, Specc1, Zswim7,
Ttc19, Zfp287, Pik3r5, Ndel1, Slc25a35, Pfas, Senp3, Tnfsf13os, Polr2a, Spem3, Plscr3, Eif5a, Pelp1, Psmb6, C1qbp, Xaf1, Atp2a3, P2rx5, Shpk, Trpv3, Cluh, Rpa1, Smyd4, Rilp, Myo1c,
Crk, Gosr1, Blmh, Ssh2, Git1, Myo18a, Pigs, ENSMUSG00000085941, Ksr1, Nf1, Evi2b, ENSMUSG00000070354, Evi2a, Utp6, Atad5, Rhbdl3, Zfp207, Psmd11, Slfn10, Slfn2, Slfn3, ENSMUSG00000064856, Pex12, Taf15, Ccl5,
Dusp14, Aatf, Mrm1, Vmp1, Ptrh2, Cltc, Dhx40, Smg8, Rad51c, Tex14, ENSMUSG00000095969, Mmd, Spag9, Ankrd40, Cacna1g, Slc35b1, Gm29477, Spop, Phospho1, Snf8, Nfe2l1, Tbkbp1, Srcin1, Cisd3, Snora21,
Rpl23, Ppp1r1b, Ormdl3, Gsdma2, Nr1d1, Cdc6, Krtap9-21, Eif1, Gast, Hap1, Acly, Dnajc7, Nkiras2, Rab5c, Stat3, Mlx, Plekhh3, Vps25, Coa3, Becn1, Vat1, ENSMUSG00000064702, Tmub2, Ccdc43, Mettl2,
Taco1, ENSMUSG00000085255, Strada, Ern1, Pecam1, Milr1, Gm11714, Gna13, Amz2, Map2k6, Cd300lb, Fdxr, Nt5c, ENSMUSG00000081376, Recql5, Sap30bp, H3f3b, Unk, Ubald2, Prpsap1, Birc5, Cyth1, Usp36, Mrpl12, Mcrip1,
Mafg, Pycr1, Gm11774, Cd7, Gm11792, Cybc1, Wdr45b, Fn3k, ENSMUSG00000111916, Ncoa1, 5033421B08Rik, Nbas, Gm48311, Nol10, ENSMUSG00000114024, ENSMUSG00000113745, Dld, Hbp1, Polr1f, Ahr, Gm48236, Gm47375, Dnajb9, Mir5627, Pnpla8,
Gm47096, G2e3, Gm10465, Sptssa, Prorp, Ralgapa1, ENSMUSG00000046747, ENSMUSG00000092949, Mipol1, Prps1l3, Gemin2, Pnn, Rps29, ENSMUSG00000099021, ENSMUSG00000105788, ENSMUSG00000106279, Klhdc2, Vcpkmt, Sos2, Trim9, ENSMUSG00000112945, Psma3, Arid4a, 3110056K07Rik, Daam1,
Syne2, Mthfd1, Gm47525, Hspa2, 4930426I24Rik, Fntb, Rdh11, Rad51b, Zfyve26, Cox16, Rbm25, Psen1, Gm3791, Acot2, Pnma1, Mideas, Entpd5, Bbof1, Fcf1, Arel1, Ttll5, Erg28, Tgfb3, Gm48008, Sptlc2,
Snw1, Adck1, Gm5655, Gtf2a1, Gm47196, Psmc1, Ndufb1, Golga5, Ifi27l2b, ENSMUSG00000091762, Ccnk, Setd3, ENSMUSG00000113361, Mok, 4921507G05Rik, Cinp, Gm48405, Ankrd9, ENSMUSG00000114110, Zfyve21, Xrcc3, Atp5mj, Adss1, ENSMUSG00000103898, Cdca4,
Gpr132, Btbd6, Ighv1-47, Ighv8-6, Esyt2, Gm48079, Ncapg2, D430020J02Rik, Net1, Tubal3, ENSMUSG00000053499, Gm35413, Gm47514, Gm48888, Gng4, Tbce, Gm48017, Psma2, Mrpl32, Cdk13, Elmo1, Zscan26, Abt1, H3c6, H1f1,
H3c1, Gmnn, BC005537, E2f3, Dusp22, Gmds, ENSMUSG00000113965, Wrnip1, D930007J09Rik, Serpinb6b, Nqo2, Psmg4, Nrn1, ENSMUSG00000114329, Gm47711, Rreb1, Bloc1s5, Gm47400, Tmem14c, Smim13, Gfod1, Dtnbp1, Fam8a1, Nup153, A930002C04Rik,
Ninj1, Card19, Susd3, Fgd3, Ippk, Spin1, Cks2, ENSMUSG00000113399, Higd2a, Nop16, Caml, B230219D22Rik, Isca1, ENSMUSG00000089875, Tut7, ENSMUSG00000114354, Ctla2b, Gm49392, Ctla2a, Gm49391, Ptch1, ENSMUSG00000113459, Gm47418, Zfp367, Gm47513,
Prxl2c, Slc71a2, Gm28557, Zfp874b, Zfp729a, ENSMUSG00000114923, Exoc3, ENSMUSG00000112964, Cast, Glrx, Arb2a, 9330111N05Rik, Gm4211, Lysmd3, Mef2c, Ccnh, Tmem167, Xrcc4, Acot12, 4833422C13Rik, Mtx3, Arsb, Gm47210, F2r, F2rl2,
Iqgap2, Gm48579, Tnpo1, Gm807, ENSMUSG00000114282, Bdp1, Gm41043, Mast4, Gm47851, Kif2a, 3830408C21Rik, Zswim6, Pde4d, Mir1904, Gm15288, Gm15287, Gm15326, Ankrd55, Gm48876, Mtrex, Dhx29, Pelo, Gm10734, Gm18945, Zbtb35,
Flnb, Ngly1, Oxsm, Nr1d2, Ecd, Fam149b, Dnajc9, Mrps16, Anxa7, Samd8, Comtd1, A430057M04Rik, Gm26660, Slmap, Appl1, Gm48006, Il17rb, Chdh, Dcp1a, Sfmbt1, Uqcc5, Bap1, Phf7, Dnah1, Gm49217,
Capn7, Ankrd28, Gm49309, Dph3, Oxnad1, Ncoa4, Mapk8, Glud1, Shld2, Wapl, ENSMUSG00000115007, Ccser2, Gm49180, Psmc6, Gnpnat1, Ddhd1, Mir5131, Gm48910, Gch1, Ap5m1, Exoc5, Pip4p1, Gm49342, Pnp, Gm49256,
Hnrnpc, Tox4, Rab2b, Traj39, Traj26, Traj25, Traj21, Traj20, Traj19, Ap1g2, Dhrs4, Dcaf11, ENSMUSG00000053588, Ipo4, Mdp1, Gmpr2, Nedd8, Tinf2, Gm49067, Cma2, Cpap, Mphosph8, Btf3-ps18, Eef1akmt1, 1700039M10Rik,
ENSMUSG00000090881, Phf11b, Mtmr6, ENSMUSG00000102151, Gm37820, Wdfy2, Mir8098, Ctsb, Fdft1, Neil2, Esco2, Dock5, ENSMUSG00000114621, ENSMUSG00000114446, Pdlim2, Ppp3cc, Slc39a14, Nudt18, Xpo7, Med4, Gm16409, Lcp1, Tsc22d1, Gm48959, Rgcc,
Mtrf1, Kbtbd7, Kbtbd6, Elf1, Sugt1, Pcdh17, Klf5, ENSMUSG00000115821, Gm34643, ENSMUSG00000114980, Mbnl2, Ipo5, Pcca, Fbxo4, Rictor, Nup155, Nipbl, Capsl, Brix1, Rad1, Tars1, Myo10, Retreg1, ENSMUSG00000115641, Rida,
Pop1, Polr2k, Gm34093, Gm34529, Ncald, Gm49077, 2310043O21Rik, Rims2, Emc2, Gm10373, Pkhd1l1, Ebag9, Aard, Ntaq1, Tmem65, Tyw2, Rnf139, Gm49356, Washc5, Nsmce2, Gm36677, Trib1, Gm19510, Myc, ENSMUSG00000098308,
Efr3a, Phf20l1, Tg, Sla, ENSMUSG00000116289, Ptk2, Gm49066, Dennd3, Slc45a4, ENSMUSG00000099958, Arc, ENSMUSG00000099034, Zc3h3, Eef1d, Tigd5, Ccdc166, Puf60, Plec, Adck5, Lrrc14, Recql4, Myh9, Eif3d, Tst, Mpst,
Il2rb, Triobp, Micall1, Polr2f, 1700088E04Rik, Pick1, Gm49486, Pla2g6, Tmem184b, Cbx6, Npcd, Enthd1, Mrtfa, 4930483J18Rik, Aco2, Phf5a, Xrcc6, Desi1, Gm49489, Poldip3, Rnu12, Tspo, 5031439G07Rik, Gtse1, Tbc1d22a,
Brd1, Ppp6r2, Tmem117, Gm49173, Scaf11, Slc38a1, Slc38a2, Pced1b, Rapgef3, Vdr, Ccnt1, ENSMUSG00000091050, Gm49437, ENSMUSG00000116506, Rhebl1, C1ql4, Tmbim6, Cox14, Gm16537, Pou6f1, Gm49492, Cela1, Galnt6, Nr4a1, Soat2,
Itgb7, Rarg, Tarbp2, Calcoco1, Itga5, Hmox2, Nagpa, Abat, Carhsp1, Gspt1, Mir1945, Snx29, Parn, Abcc1, Ube2v2, 2610318N02Rik, Mir130b, Mir301b, Sdf2l1, ENSMUSG00000116936, Dgcr6, Cdc45, Ufd1, B3gnt5, Ap2m1,
Chrd, Etv5, Rfc4, ENSMUSG00000116733, Gm31814, Mir28a, 4632428C04Rik, ENSMUSG00000116946, Pak2, Gm15729, Pcyt1a, Tfrc, Tnk2, Heg1, Fam162a, Mix23, ENSMUSG00000079595, Ildr1, Lrrc58, Adprh, Cd80, Gm9968, Tigit, Gm49735, Ccdc191,
Qtrt2, Cd200r1, Cd200r3, Atg3, Slc35a5, ENSMUSG00000102101, Nsun3, Hspa13, D16Ertd472e, Gm2349, Mir155hg, Usp16, Bach1, Tiam1, Sod1, Mis18a, Synj1, Gm49626, Itsn1, Cryzl1, Rcan1, Runx1, Ets2, ENSMUSG00000085329, Psmg1,
Brwd1, ENSMUSG00000117289, Mir6964, Gm21926, Tfb1m, 1700102H20Rik, Synj2, Tulp4, Dynlt1f, Ezr, Sft2d1, 4930506C21Rik, Gm49987, Prkn, Pacrg, Wtap, ENSMUSG00000085705, Fam120b, Tbp, Psmb1, ENSMUSG00000116940, Gm5165, Gm6712, Riok2, Gm53028,
Gm50433, Zfp983, ENSMUSG00000117070, Zfp945, Zfp40, Gm7912, Tnfrsf12a, Gm53023, Pkmyt1, Srrm2, Elob, Prss41, Rnps1, D330041H03Rik, Pgp, Traf7, Snord60, Rab26os, Tbl3, Spsb3, Nubp2, Uqcc4, Unkl, Rhot2, Pgap6,
Rgs11, Fam234a, Dusp1, Crebrf, Kifc5b, Gm50295, Hmga1, Gm49774, Rps10, ENSMUSG00000087387, Gm49804, Ilrun, Snrpc, Taf11, Anks1, Mapk14, Kctd20, ENSMUSG00000117080, Trp53cor1, Gm36199, ENSMUSG00000117575, Pim1, Ccdc167, ENSMUSG00000117434, Gm50017,
Zfand3, Btbd9, Gm50240, Gm49999, Sik1, Hsf2bp, Pdxk-ps, Ephx3, Pglyrp2, Zfp414, Kifc1, Rps18, Vps52, Hsd17b8, Brd2, Gm50336, Tap2, Gm20496, Hspa1b, Hspa1l, Hspa1a, Ly6g6c, Abhd16a, Aif1, Ltb,
Mir6973a, Atp6v1g2, Nfkbil1, H2-D1, Vars2, Gtf2h4, ENSMUSG00000092219, 4833427F10Rik, H2-T22, Gm6034, Ppp1r11, Cenpq, Mmut, Nfkbie, F630040K05Rik, Mad2l1bp, Gtpbp2, Tjap1, Dlk2, Mrpl2, Klc4, Mea1, Klhdc3, Mrps10, Frs3,
Gm21981, Mocs1, Gm20540, Satb1, Kat2b, Zfp119b, Yju2, Gm16712, Fsd1, Lonp1, Tnfsf14, Washc1, ENSMUSG00000073374, Myl12a, Gm49909, Lpin2, Emilin2, Spdyaos, Wdr43, ENSMUSG00000117637, E330032C10Rik, Fam98a, Heatr5b, Gpatch11, Cebpz,
Ndufaf7, Gemin6, Dync2li1, Gm49969, Rhoq, Calm2, ENSMUSG00000117414, Epcam, Gm49992, Crem, Bambi, Zeb1, ENSMUSG00000063087, ENSMUSG00000103138, Epc1, Mir1893, Gm28529, Mib1, Rmc1, Ttc39c, Gm50063, Cdh2, Rnf125, Mapre2, Galnt1,
Sap130, Wdr36, Mir6361, Srp19, Ctnna1, Gm41693, Pura, Ankhd1, Tmco6, ENSMUSG00000065145, Taf7, Diaph1, Dele1, 1700086O06Rik, Gnpda1, Arhgap26, Yipf5, Rbm27, Gm4013, Tnfaip8, ENSMUSG00000086600, Gm33732, Smim3, Synpo, Rps14,
Tcof1, Camk2a, Csnk1a1, Txnl1, Nars1, Oacyl, Sec11c, Tubb6, Spire1, Rnmt, Mims1, 4930503L19Rik, Stard6, Mex3c, Cxxc1, Mbd1, ENSMUSG00000076229, ENSMUSG00000117754, BC031181, Gm50313, Ctif, ENSMUSG00000118294, Ier3ip1, ENSMUSG00000117732, Slc14a1,
Ctdp1, Gm50209, Nfatc1, Galr1, Rpl21-ps8, Zfp516, Tmx3, ENSMUSG00000109923, Mrpl21, Ighmbp2, Kmt5b, Ndufv1, Gstp1, Tmem134, Aip, Pold4, Ssh3, Syt12, Lrfn4, Rbm14, Gm21992, Gm54420, Rin1, Yif1a, Sf3b2,
Gm50203, Fosl1, Rela, Kcnk7, ENSMUSG00000098543, ENSMUSG00000098974, Slc25a45, Dpf2, Gm42067, Pola2, Cdca5, Zfpl1, Sac3d1, Snx15, Arl2, Ppp2r5b, Sf1, ENSMUSG00000079467, Prdx5, Trmt112, Rtn3, Atl3, Slc22a8, Slc3a2, Gm25855,
ENSMUSG00000108414, Wdr74, Snora57, 1810009A15Rik, Mir5136, Gm49416, Eml3, Rom1, Cd5, A430093F15Rik, Ms4a20, Ms4a4b, Gm8369, Osbp, Fam111a, Zfp91, Lpxn, Gm44505, Gm50277, Gcnt1, Anxa1, C730002L08Rik, Zfand5, 1110059E24Rik, Abhd17b,
Apba1, Tjp2, Pip5k1bos, Pabir1, Dock8, Smarca2, D930032P07Rik, Plpp6, Spata6l, Rcl1, Jak2, Pdcd1lg2, Trpd52l3, ENSMUSG00000118374, Sgms1, Ankrd22, Fas, Ifit1, Ifit1bl2, Gm50173, Rpp30, ENSMUSG00000087783, Hectd2, Btaf1, Exoc6,
Pdlim1, Tctn3, Entpd1, Tm9sf3, Arhgap19, Pi4k2a, Chuk, Ndufb8, Mrpl43, Twnk, Sfxn3, Fbxw4, Nolc1, Gbf1, Slc68a1, Wbp1l, Pdcd11, Atp5mk, ENSMUSG00000092966, Itprip, Mxi1, 4833407H14Rik, Dclre1a, Nhlrc2, Ccdc186,
Cdnf, Msantd7, Hspa14, Gm23691, Optn, Nudt5, Cdc123, Sec61a2, ENSMUSG00000085818, Echdc3, Celf2, Gm13219, Gm13293, Pfkfb3, Il2ra, Il15ra, St8sia6, Stam, Stamos, Arl5b, Nsun6, Nebl, Mllt10, ENSMUSG00000081619, Commd3,
Enkur, Thnsl1, Psd4, Dph7, Nelfb, Ndor1, Tmem203, Anapc2, Ssna1, Sapcd2, Entpd2, Fut7, C8g, Fbxw5, Dnlz, Gm13563, Sec16a, 0610009E02Rik, Surf2, Surf1, Slc2a6, Tsc1, Ttf1, Ntng2, 6530402F18Rik,
Med27, Zdhhc12, Zer1, Ptpa, Fnbp1, Gpr107, D330023K18Rik, Ncs1, Dnm1, Ciz1, Slc25a25, St6galnac6, ENSMUSG00000085087, Zbtb43, Fbxw2, Phf19, Gm13448, Hc, Cntrl, Lhx6, Rc3h2, Zbtb6, ENSMUSG00000108210, Arhgap15, Qtman,
Zeb2, Zeb2os, ENSMUSG00000098566, Gm13481, Mmadhc, Gm13483, 1700057H21Rik, Gm13522, Tank, Gca, Cers6, Dhrs9, Bbs5, Dcaf17, Mettl8, Dync1i2, Slc25a12, Scrn3, Cirsr, Wipf1, Chrna1os, Atf2, Atp5mc3, Gm14469, Itga4,
Gm22606, Dusp19, Zc3h15, Gm13686, ENSMUSG00000081801, Ypel4, Fnbp4, Mtch2, Kbtbd4, Ndufs3, Harbi1, Atg13, Cry2, Cd82, Gm10804, Alkbh3os1, Gm10801, Gm10800, Rag2, Prr5l, ENSMUSG00000083306, Cd44, ENSMUSG00000083495, Qser1, Prrg4,
Arl14ep, Arhgap11a, Meis2, Gpr176, Eif2ak4, Bub1b, Rmdn3, Chac1, Chp1, Exd1, Rpap1, Haus2, Lrrc57, Mapda, Lcmt2, Pdia3, Catsper2, Ell3, Serf2, Spg11, ENSMUSG00000086416, Cops2, Galk2, Usp50, Itpripl1,
Ciao1, Tmem127, Mtln, Morrbid, Gm29010, Ttl, ENSMUSG00000087151, Slc20a1, Gm56350, Snrpb, Vps16, Pced1a, Ptpra, Ubox5, Fastkd5, Ap5s1, Prnp, Prn, Mcm8, Trmt6, Dstn, Xrn2, Cst7, Apmap, E130215H24Rik,
Entpd6, Pygb, Fam110a, Srxn1, Defb20, Tspyl3, Plagl2, Asxl1, 2500004C02Rik, Mapre1, Map1lc3a, Ggt7, Gss, ENSMUSG00000085010, ENSMUSG00000085317, Mmp24os1, Eif6, Gm16098, Uqcc1, Phf20, Epb41l1, Src, Snhg17, Ralgapb, Arhgap40,
Ppp1r16b, Sack1d, Gm14221, Gm14254, Tox2, Oser1, ENSMUSG00000099632, Fitm2, ENSMUSG00000053353, Snx21, Zswim1, Eya2, Zmynd8, ENSMUSG00000093063, ENSMUSG00000083436, Rnf114, Spata2, Ube2v1, ENSMUSG00000092849, Adnp, Mocs3, Dpm1, ENSMUSG00000093752, Pfdn4, Gm16796,
Cass4, Rtf2, LOC118568483, Ankrd60, Stx16, Adrm1, Mir124a-3, ENSMUSG00000098051, Helz2, Rtel1, Lime1, Zbtb46, Uckl1, Tcea2, Mrps28, Fabp5, Ca13, Tnik, Rpl22l1, ENSMUSG00000103827, Phc3, Mir7008, Pik3ca, ENSMUSG00000106584, Dnajc19,
1700017M07Rik, Acad9, Bltp1, Gm12534, Il21, Gm43822, Bbs12, Fgf2, Gm5148, ENSMUSG00000105516, Ankrd50, Pgrmc2, D3Ertd751e, Sclt1, Rab33b, Gm38160, ENSMUSG00000104166, Gm37170, Gm30173, Gm30292, Gm20750, Dclk1, Rnf13, P2ry12, Gm24382,
Gm38326, Mir8120, Lekr1, Ccnl1, Gm37305, Shox2, Rsrc1, 1110032F04Rik, Gm17641, Ppm1l, B3galnt1, Gm24150, Etfdh, 4930579G24Rik, Trim2, Fbxw7, Gm42812, Gatb, ENSMUSG00000085527, Cd1d2, Sh2d2a, Gpatch4, Cct3, Tsacc, Smg5,
ENSMUSG00000096792, Arhgef2, ENSMUSG00000093390, Khdc4, Gm43714, Syt11, ENSMUSG00000078684, Ash1l, Rusc1, Clk2, Slc39a1, Gm16048, S100a13, S100a1, S100a3, Them4, Tdrkh, ENSMUSG00000097515, Gm42463, Mrpl9, Oaz3, Psmb4, Rfx5, Zfp687, ENSMUSG00000085956,
Cdc42se1, Mllt11, Mcl1, Ecm1, Tars2, Aph1a, Gm43554, Otud7b, H4c14, Gm38227, Gphr, Gja5, Bcl9, Pde4dip, Gm43121, Csde1, Gm43066, Hipk1, Ptpn22, ENSMUSG00000084760, ENSMUSG00000104835, Wdr77, 2010016I18Rik, Dram2, Cept1,
Lrif1, Cd53, Csf1, Gstm5, 4933431E20Rik, Gstm1, Ampd2, Gm12500, Psma5, ENSMUSG00000085102, Dph5, A930005H10Rik, Extl2, Slc30a7, Sass6, Trmt13, Slc72a1, Gm42994, Sec24d, Snora24, ENSMUSG00000104960, Mcub, Sec24b, Rpl34, Gm42997,
Gm22322, Slc39a8, ENSMUSG00000106439, 1110002E22Rik, Trmt10a, Mttp, Metap1, Gm43724, Eif4e, Mir1956, Rap1gds1, Gbp2, Gtf2b, Odf2l, Ctbs, Spata1, Gng5, Zzz3, Gm40182, Acadm, Zranb2, ENSMUSG00000105834, Fam110b, Sdcbp, Dpy19l4,
Tmem67, Pip4p2, Rmdn1, Atp6v0d2, Manea, ENSMUSG00000083872, Mdn1, Ndufb6, Dnaja1, Mir207, Ubap1, Fam219a, Dnai1, Sigmar1, Dnajb5, Vcp, Atosb, ENSMUSG00000096974, Gne, Grhpr, Trmo, Tbc1d2, Alg2, Sec61b, Stx17,
Tex10, Rnf20, Txn1, Ecpas, Inip, ENSMUSG00000073843, Mup6, Slc31a1, Prpf4, Cdc26, Atp6v1g1, Tnfsf15, Tle1, C630043F03Rik, Psip1, Focad, Mir491, ENSMUSG00000054351, Gm49891, Cdkn2b, Gm12610, Plaa, Gm12708, Alg6, Pgm1,
Pde4b, Dynlt5, Gm12709, Cimap2, Orc1, Prpf38a, Zfyve9, Txndc12, Btf3l4, Rab3b, Cmpk1, Atpaf1, Mknk1, Zswim5, Hectd3, Eif2b3, ENSMUSG00000095676, Eri3, Ipo13, Med8, Szt2, Cdc20, Tmem125, Ybx1, Gm37817,
Rlf, Trit1, Hpcal4, Macf1, Yrdc, 1110065P20Rik, Dnali1, Snip1, Stk40, Gm12946, Thrap3, Adprs, Ago3, Psmb2, Yars1, S100pbp, ENSMUSG00000087575, Zbtb8a, Marcksl1, ENSMUSG00000073753, Pum1, Mecr, Rab42, Eya3, Smpdl3b,
Stx12, Gm13033, Tmem222, Cnksr1, Paqr7, Tmem50a, Syf2, Runx3, ENSMUSG00000086884, Srrm1, Mul1, Capzb, Ubr4, Epha2, Hspb7, Ddi2, Casp9, 4930455G09Rik, Tnfrsf1b, Tnfrsf8, Mfn2, Mthfr, Clcn6, Fbxo6, Fbxo44,
Fbxo2, Mtor, Srm, Masp2, Gm16188, Spsb1, Gm13091, Park7, Tnfrsf9, Klhl21, Gm9768, Nol9, Tas1r1, Acot7, Kcnab2, Nphp4, Wrap73, Tnfrsf14, Prkcz, Tmem240, 1500002C15Rik, Ints11, Cptp, Acap3, Pusl1,
Cdk6, Wdr46-ps, Abcb1b, Gm5106, Psmc2, Dnajc2, Klhl7, Abcb8, Cdk5, Chpf2, ENSMUSG00000089475, Rheb, Galnt11, ENSMUSG00000054116, Kmt2c, Ube3c, Dnajb6, ENSMUSG00000053121, Il6, Selenoi, ENSMUSG00000085099, Mapre3, ENSMUSG00000106229, Abhd1, Preb,
Slc4a1ap, Supt7l, Gm10463, Gm43852, Uvssa, Nelfa, Trmt44, Acox3, Grpel1, 2210406O10Rik, Tbc1d14, Bloc1s4, Gm43701, Jakmip1, Drd5, Rab28, Gm7854, Gm43020, Gm43184, 8030423F21Rik, Pcdh7, 4932441J04Rik, Rell1, C030018K13Rik, Tmem156,
Ugdh, Ube2k, 1700126H18Rik, Tmem33, Gm40314, Gm42569, Gm43717, Gm42733, Cwh43, Aasdh, Ppat, Paics, Rest, Gm43057, Cox18, ENSMUSG00000106863, Cxcl10, Nup54, Sowahb, Cnot6l, Mrpl1, Gm42602, Gm42601, Bmp2k, Antxr2,
Gm42759, Lin54, ENSMUSG00000088742, Cops4, Coq2, Aff1, Nudt9, Gm43545, Lrrc8b, ENSMUSG00000105826, Rps15a-ps5, Pcgf3, Tmem175, Gak, Gm35315, Fbrsl1, Gm42596, Pitpnb, ENSMUSG00000099219, Gm27680, Tfip11, Srrd, Hps4, Ssh1, Usp30,
Mmab, Mvk, Oasl2, Mlec, Pop5, Coq5, ENSMUSG00000094377, ENSMUSG00000096243, Bicdl1, Gm14508, Gm43637, Vsig10, ENSMUSG00000072688, Gm43785, Rbm19, Mapkapk5, Adam1a, Gm42878, Acad12, P2rx4, AI480526, 4932422M17Rik, Psmd9, Gm15747, Gm42907,
Il31, Diablo, Vps33a, Ogfod2, ENSMUSG00000085433, Pitpnm2, Gtf2h3, Eif2b1, Atp6v0a2, Scarb1, Ran, Mrps17, Sumf2, Asl, Rabgef1, Ndufa12-ps, Sbds, Tyw1, ENSMUSG00000072573, Mettl27, Stx1a, Hip1, Ywhag, Polr2j, Lrwd1,
Alkbh4, 4933404O12Rik, Mepce, Zcwpw1, Pilrb1, ENSMUSG00000106478, Zfand2a, Gm42424, Mad1l1, Iqce, Card11, Zdhhc4, ENSMUSG00000089889, Fam220a, Smim10l3, Usp42, Lmtk2, Tecpr1, Gm43267, Trrap, Pdap1, Bud31, Pomp, Slc46a3, ENSMUSG00000087647,
Gm15409, ENSMUSG00000108207, Hmgb1, Hsph1, 4930500F04Rik, Rfc3, Slc25a13, Sdhaf3, Gm26774, Gm43961, Tes, Gm15473, Cav2, Met, St7, ENSMUSG00000098525, ENSMUSG00000098567, ENSMUSG00000098874, Fam3c, Ndufa5, Asb15, Zfp800, Arf5, Atp6v1f, Irf5,
Ahcyl2, Zc3hc1, Lncpint, Slc35b4, Tmem140, Cyren, Cnot4, Ubn2, Kdm7a, Gm49041, Trbv1, Gm38276, ENSMUSG00000104326, Gm25283, Gimap8, ENSMUSG00000044867, Gimap5, Gpnmb, Tra2a, Osbpl3, Gm32479, Creb5, Abcg2, Herc3, Tigd2,
Vmn1r39, Gm25260, Gm4761, Kdm3a, Immt, Gm44771, Polr1a, Ptcd3, Usp39, Rnf181, Capg, Retsat, Elmod3, Kcmf1, Mogs, Tet3, Gm33024, Gm44012, Gm44089, Timcc, Pcbp1, 1600020E01Rik, Snrnp27, Isy1, Rab7,
Slc41a3, ENSMUSG00000097693, 1810044D09Rik, ENSMUSG00000108574, Ccdc174, Gm44712, Slc25a26, Gm26175, Tmf1, Arl6ip5, Foxp1, Gm44169, Arl8b, Edem1, Gm44199, Tatdn2, Atg7, Vgll4, Mkrn2, H1f8, Hnrnpf, Fxyd4, Bms1, Zfp248, Fbxl14,
Erc1, Atp6v1e1, C3ar1, Necap1, Pex5, Eno2, Gpr162, ENSMUSG00000107578, Cops7a, Chd4, Mir7045, Gapdh, 4930417O13Rik, BC064078, Clec2d, Olr1, Bcl2l14, Emp1, Atf7ip, Gm44140, Wbp11, Strap, Spx, Cmas, Etnk1,
ENSMUSG00000072677, Sox5os3, Gm22792, Bcat1, Gm44270, Bicd1, Gm5340, ENSMUSG00000107985, Lair1, Leng8, D030047H15Rik, Leng9, Gm15873, Gm18973, Ppp6r1, Gm44878, Ssc5d, Zfp865, 4632433K11Rik, Zfp667, Zfp78, Zscan22, Rps5, Zfp446, Chmp2a,
Selenow, Napa, Dact3, 9330104G04Rik, Calm3, Six5, Opa3, Fosb, Gm44698, Ercc1, Relb, Bcam, Gm26600, Pvr, ENSMUSG00000090075, Zfp180, Zfp235, Zfp109, Zfp94, Plaur, Pou2f2, Dedd2, ENSMUSG00000108523, Lipe, 4732471J01Rik,
B9d2, Cyp2s1, Gm46015, Egln2, Rab4b, Itpkc, Gm20479, Sptbn4, Blvrb, Sertad3, Zfp607b, Zfp850, Fbl, ENSMUSG00000109015, Supt5, Paf1, Med29, Samd4b, Fbxo27, Hnrnpl, Lgals7, Actn4, Map4k1, Eif3k, Fam98c,
ENSMUSG00000099098, Zfp790, Cox7a1, Capns1, Alkbh6, Hcst, Arhgap33, Zbtb32, Rbm42, Ffar2, Hamp, Lsr, Fam187b, Fxyd5, Scn1b, Gpatch1, Gm30684, Gm22203, 1600014C10Rik, ENSMUSG00000108332, Siglecf, Nkg7, Etfb, Etfbl, Klk9,
Akt1s1, Tbc1d17, Mir707, Pnkp, Ap2a1, Nosip, Prrg2, Dkkl1, Cd37, Gys1, Ruvbl2, Bax, Plekha4, Ppp1r15a, Sphk2, Rpl18, ENSMUSG00000003271, ENSMUSG00000109602, Emp3, Gtf2h1, Hps5, Gm14377, ENSMUSG00000109203, Gm9357, Cyfip1,
Nipa2, ENSMUSG00000087178, Herc2, Gm34121, Gm18453, Mef2a, Lrrc28, Arrdc4, ENSMUSG00000108427, Rgma, A730056A06Rik, Gm44686, AU020206, Klhl25, Isg20, Pex11a, Wdr93, Ap3s2, ENSMUSG00000097699, Sema4b, Gm44851, Sec11a, Whamm, Gm45867, Stard5,
Gm16638, Il16, Tmem135, Gm44995, Hikeshi, Gm44861, Gm45222, Gm44633, Usp35, Kctd21, Alg8, Acer3, Gm44507, Rps3, Snord15a, Pold3, Rab6a, Mrpl48, Stard10, Numa1, Rhog, Trim12a, Gm15133, Trim30c, Smpd1,
Stk33, 1700095J03Rik, Tmem9b, 4930431P19Rik, Gm45614, Rps15a, Arl6ip1, Syt17, Vps35l, ENSMUSG00000108979, Thumpd1, Eef2k, Plk1, ENSMUSG00000086942, Rbbp6, ENSMUSG00000108452, Kdm8, Sbk1, Eif3c, Ypel3, ENSMUSG00000055323, Ppp4c, Aldoa, Cdipt, Cdiptos,
Spn, Zfp771, Dctpp1, Sephs2, Gm44729, Setd1a, Stx4a, Zfp668, Zfp696, Rgs10, Bag3, Sec23ip, Gm44672, Hmx3, Fam53b, Edrf1, Inpp5a, Rpl21-ps13, Zfp511, Tubgcp2, Or13a19, ENSMUSG00000110092, Zfp941, Bet1l, Ric8a,
Gm45785, Rnh1, Phrf1, Rplp2, Pnpla2, Ctsd, Tnnt3, Tssc4, ENSMUSG00000099240, Tnfrsf23, Dhcr7, Gm14376, Fadd, Tpcn2, Pnpla6, Camsap3, Stxbp2, Timm44, Zfp958, Tnfsf13b, ENSMUSG00000084783, Ing1, Gm16350, ENSMUSG00000098322, 6820431F20Rik,
Ap3m2, ENSMUSG00000054822, 5430421F17Rik, Nsd3, Erlin2, Gm45267, Rnf122, Tex15, Ppp2cb, Ubxn8, Gsr, Gtf2e2, ENSMUSG00000049476, Leprotl1, Gm29243, ENSMUSG00000110015, Dusp4, 5430403N17Rik, Zdhhc2, Lrp2bp, Ankrd37, Snx25, Gm15634, Fbxo8, Cep44,
Hdnr, ENSMUSG00000109697, Sap30, Gm45360, ENSMUSG00000110419, Nek1, Ints10, Zfp930, Gatad2a, Nr2c2ap, Kxd1, Ell, Pik3r2, ENSMUSG00000100691, Il12rb1, Arrdc2, Rpl18a, Use1, Ocel1, Ankle1, Mvb12a, Tmem221, Zfp617, Slc35e1, ENSMUSG00000097000,
ENSMUSG00000093276, Tom1, Gm45822, Mcm5, Arhgap10, ENSMUSG00000097882, Gm45714, Inpp4b, Gm18001, Dnajb1, Ptger1, Prkaca, Zswim4, Mri1, Yju2b, ENSMUSG00000003812, Get3, Itfg1, Phkb, Adcy7, Gm45640, Crnde, Nudt21, Ogfod1, Herpud1,
Gm15890, Arl2bp, Ciapin1, Coq9, Adgrg1, Gins3, Cnot1, 4930513N10Rik, ENSMUSG00000110661, Nae1, Ca7, Rrad, Gm33023, Cbfb, Fhod1, Slc9a5, Zdhhc1, Atp6v0d1, ENSMUSG00000104168, Pard6a, Acd, Tsnaxip1, Ranbp10, Pskh1, Slc12a4,
Esrp2, 1810019D21Rik, Txnl4b, Dhx38, Ist1, Ap1g1, Zfp612, Ddx19b, Mlkl, Wdr59, Gabarapl2, Kars1, Terf2ip, 4933408N05Rik, Cdyl2, Plcg2, Hsbp1, Osgin1, Necab2, Usp10, ENSMUSG00000092329, 6430548M08Rik, A330074K22Rik, Gse1, Mir7687,
Gins2, ENSMUSG00000097773, Gm28324, Mthfsd, Rpl13, Spire2, Tcf25, Fsaf1, Gnpat, ENSMUSG00000110498, Tomm20, Rbm34, Itgb1, Gm10722, Gm11168, Gm10720, Gm10717, Kbtbd3, Aasdhppt, Casp4, Gm48674, Birc2, Maml2, Cwc15, Kdm4d,
Chordc1, Zfp558, Zfp317, Olfm2, Shfl, S1pr2, Dock6, Acp5, Zfp809, Herpud2, Gm29642, Gm48272, Dcps, Srpra, Foxred1, Chek1, Ccdc15, Msantd2, Siae, Spa17, Gm48127, Gm48129, Hspa8, 4930546K05Rik, D630033O11Rik,
Usp2, Abcg4, Ift46, Ube4a, Il10ra, Sidt2, A830035O19Rik, Pafah1b2, 4931429L15Rik, Zw10, ENSMUSG00000105991, Bco2, Il18, Dixdc1, Fdxacb1, Cfap68, Pou2af1, Fdx1, Poglut3, 4930550C14Rik, Idh3a, Gm7435, Snx33, Commd4, Ppcdc,
Clk3, Cyp11a1, Stra6, Pml, Stoml1, Arih1, Hexa, Lrrc49, Kif23, ENSMUSG00000088743, Map2k1, Rab11a, Dpp8, Parp16, Zfp609, Pclaf, Ca12, Aph1b, Tpm1, Gm27186, Rsl24d1, Gnb5, ENSMUSG00000111348, Fbxo9, Slc17a5,
Phip, Gm29164, 4930554C24Rik, Gm48821, Ibtk, ENSMUSG00000103715, Cyb5r4, Syncrip, Bcl2a1d, Gm37560, Rasgrf1, Plscr1, Gm29395, Gm47168, Gm37805, C78334, Atp1b3, ENSMUSG00000100522, Rasa2, Cep70, Gm38327, ENSMUSG00000111258, Pccb, Topbp1, Nudt16,
Iqcf1, Tex264, Mapkapk3, Rbm6, Uba7, Inka1, Ip6k1, 4930535L15Rik, Gmppb, Rnf123, 4930447F24Rik, Rhoa, Tcta, Klhdc8b, Usp19, Qars1, Wdr6, Uqcrc1, Shisa5, Trex1, Cdc25a, Gm4644, Ptpn23, Lrrfip2, Mlh1,
Epm2aip1, Ubp1, Glb1, Tmppe, Ccr4, Cnot10, Tgfbr2, Golga4, Xylb, Csrnp1, ENSMUSG00000111639, Ulk4, ENSMUSG00000110863, Ss18l2, Snrk, Exosc7, Zdhhc3, Sacm1l, Lztfl1, Ccr1, Ccr5, Mir500, Gpkow, Wdr45, Gm45208,
Tfe3, Kcnd1, Psmb7-ps2, Rbm3, Rbm3os, Atp6ap2, Fundc1, Kdm6a, Slc9a7, Araf, Zfp300, Wdr44, Slc25a5, Rpl39, Cul4b, C1galt1c1, Ocrl, Gpr119, Mospd1, Cd40lg, F8a, Arhgap4, Naa10, Ikbkg, Fam3a,
G6pdx, ENSMUSG00000080254, Gm15378, F8, Fundc2, Mtcp1, Brcc3, Cmc4, Dxz4, Prkx, Gk, Tasl, Klhl15, ENSMUSG00000109459, Ar, Pja1, Snx12, Il2rg, ENSMUSG00000092463, Ercc6l, ENSMUSG00000098262, Jpx, ENSMUSG00000099189, ENSMUSG00000099287, Ftx,
Pbdc1, Apool, Mir361, Nxf2, Gprasp1, Armcx5, Slc25a53, Tmem164, Gm15161, Huwe1, Prdx4, Rbbp7, Zrsr2, Rab9, Gm15232, Gm15261, Hccs
